GO term: box C/D sno(s)RNA 3'-end processing
Species: Rattus norvegicus
Database: Gene Ontology annotations
Description: Any process involved in forming the mature 3' end of a box C/D RNA molecule.
Identifier: GO:0000494
Synonyms: box C/D RNA 3' end processing
Parent terms: is a sno(s)RNA 3'-end processing; is a box C/D sno(s)RNA processing
Aspect: biological process
Evidence codes: IBA biological aspect of ancestor; IEA electronic annotation; ISO sequence orthology; ISS sequence or structural similarity

Genes annotated directly (3):
- Fbll1 (fibrillarin like rRNA 2'-O-methyltransferase 1): involved in, IBA
- Larp7 (La ribonucleoprotein 7, transcriptional regulator): involved in, ISS; IEA; ISO
- Fbl (fibrillarin rRNA 2'-O-methyltransferase): involved in, IBA
